neuron remodeling
Canis lupus familiaris, Gene Ontology annotations

The developmentally regulated remodeling of neuronal projections such as pruning to eliminate the extra dendrites and axons projections set up in early stages of nervous system development.

Identifier: GO:0016322
Synonyms: neuron remodelling; neuronal remodeling
Parent terms: is a neuron maturation
Aspect: biological process
Evidence codes: IBA biological aspect of ancestor; IEA electronic annotation

Genes annotated directly (2):
- SCARF1 (scavenger receptor class F member 1): involved in, IBA; IEA
- ADGRB3 (adhesion G protein-coupled receptor B3): involved in, IBA; IEA

Genes annotated directly: involved in, IEA (6):
- ANKS1A (ankyrin repeat and sterile alpha motif domain containing 1A)
- C1QA (complement C1q A chain)
- C3 (complement C3)
- EDNRA (endothelin receptor type A)
- EPHA8 (EPH receptor A8)
- RND1 (Rho family GTPase 1)
